# Progenitor cells, Neural crest

Organism: Mus musculus
Source: singleCellBase
Tissue: Neural crest

Markers, PMID 31442438 (2):
- Elavl4 (ELAV like RNA binding protein 4)
- Tubb3high

Subtypes: Bipotent progenitors
Papers: Activation of Hedgehog Signaling Promotes Development of Mouse and Human Enteric Neural Crest Cells, Based on Single-Cell Transcriptome Analyses
